Set: Phentolamine
Species: Homo sapiens
Database: Enrichr library MAGMA Drugs and Diseases
Set type: genes mapped to variants associated with a trait
Resource: https://github.com/nybell/drugsets/tree/main/DATA/GENESETS

Genes (13):
- ADRA1A (adrenoceptor alpha 1A)
- ADRA1B (adrenoceptor alpha 1B)
- ADRA1D (adrenoceptor alpha 1D)
- ADRA2A (adrenoceptor alpha 2A)
- ADRA2B (adrenoceptor alpha 2B)
- ADRA2C (adrenoceptor alpha 2C)
- ALPP (alkaline phosphatase, placental)
- CYP2C19 (cytochrome P450 family 2 subfamily C member 19)
- CYP2D6 (cytochrome P450 family 2 subfamily D member 6 (gene/pseudogene))
- DRD2 (dopamine receptor D2)
- KCNJ11 (potassium inwardly rectifying channel subfamily J member 11)
- SLC2A4 (solute carrier family 2 member 4)
- TYMS (thymidylate synthetase)
